Gene list: H2AFZ_skeletal muscle myoblast_hg19_1
Species: Homo sapiens
Database: Harmonizome dataset ENCODE Transcription Factor Binding Site Profiles
Set type: transcription factor binding site profile
Association: gene-transcription factor binding site profile associations by binding of transcription factor near transcription start site of gene in cell line
Measurement: transcription factor DNA-binding by ChIP-seq

Genes (2161):
A2M, A4GALT, AAA1, AAAS, AACS, AADAT, AAGAB, AAK1, AAMDC, AAMP, AANAT, AAR2, AARD, AARS1, AARS2, AARSD1, AASDH, AASDHPPT, AASS, AATF, ABAT, ABCA1, ABCA11P, ABCA12, ABCA17P,
ABCA2, ABCA3, ABCA5, ABCA7, ABCA8, ABCB10, ABCB4, ABCB6, ABCB7, ABCB8, ABCB9, ABCC1, ABCC10, ABCC11, ABCC2, ABCC3, ABCC4, ABCC5, ABCC8, ABCD1, ABCD2, ABCD3, ABCD4, ABCE1, ABCF2,
ABCF3, ABCG2, ABCG4, ABHD1, ABHD10, ABHD11, ABHD12, ABHD12B, ABHD13, ABHD15, ABHD17A, ABHD17B, ABHD17C, ABHD18, ABHD2, ABHD3, ABHD4, ABHD5, ABHD6, ABHD8, ABI1, ABI2, ABI3, ABI3BP, ABL1,
ABL2, ABLIM1, ABLIM2, ABLIM3, ABR, ABRA, ABRACL, ABT1, ABTB1, ABTB2, ABTB3, ACAA1, ACAA2, ACACA, ACAD10, ACAD11, ACAD8, ACAD9, ACADL, ACADM, ACADS, ACADSB, ACADVL, ACAN, ACAP1,
ACAP2, ACAP3, ACAT1, ACAT2, ACBD3, ACBD4, ACBD5, ACBD6, ACBD7, ACCS, ACD, ACE, ACER2, ACER3, ACHE, ACIN1, ACKR3, ACLY, ACMSD, ACO1, ACO2, ACOT11, ACOT12, ACOT13, ACOT2,
ACOT4, ACOT7, ACOT8, ACOT9, ACOX1, ACOX2, ACOX3, ACOXL, ACP1, ACP2, ACP3, ACP5, ACP6, ACRBP, ACSF2, ACSF3, ACSL1, ACSL3, ACSL4, ACSL6, ACSM3, ACSM6, ACSS1, ACSS2, ACSS3,
ACTA1, ACTA2, ACTB, ACTBL2, ACTC1, ACTG1, ACTL10, ACTL6A, ACTL7B, ACTMAP, ACTN1, ACTN2, ACTN3, ACTN4, ACTR10, ACTR1A, ACTR1B, ACTR2, ACTR3, ACTR3B, ACTR3C, ACTR5, ACTR6, ACTR8, ACTRT3,
ACVR1, ACVR1B, ACVR1C, ACVR2A, ACVR2B, ACVRL1, ACY3, ACYP1, ACYP2, ADA, ADAM10, ADAM11, ADAM12, ADAM15, ADAM17, ADAM19, ADAM22, ADAM23, ADAM32, ADAM33, ADAM5, ADAM9, ADAMTS1, ADAMTS10, ADAMTS12,
ADAMTS14, ADAMTS15, ADAMTS16, ADAMTS17, ADAMTS19, ADAMTS2, ADAMTS20, ADAMTS3, ADAMTS4, ADAMTS5, ADAMTS6, ADAMTS7, ADAMTS8, ADAMTS9, ADAMTSL1, ADAMTSL2, ADAMTSL3, ADAMTSL4, ADAMTSL5, ADAP1, ADAP2, ADAR, ADARB1, ADARB2, ADAT1,
ADAT2, ADAT3, ADCK1, ADCK2, ADCK5, ADCY1, ADCY2, ADCY3, ADCY4, ADCY5, ADCY6, ADCY8, ADCY9, ADD1, ADD2, ADD3, ADGB, ADGRA1, ADGRA2, ADGRA3, ADGRB2, ADGRB3, ADGRD1, ADGRD2, ADGRE2,
ADGRE5, ADGRF2P, ADGRF3, ADGRG2, ADGRG3, ADGRG6, ADGRL1, ADGRL2, ADGRL4, ADGRV1, ADH4, ADH5, ADI1, ADIPOR1, ADIPOR2, ADIRF, ADISSP, ADK, ADM, ADM2, ADNP, ADNP2, ADO, ADORA1, ADORA2A-AS1,
ADORA2B, ADORA3, ADPGK, ADPRH, ADPRM, ADPRS, ADRA1A, ADRA1B, ADRA1D, ADRA2A, ADRA2B, ADRA2C, ADRB1, ADRB2, ADRB3, ADRM1, ADSL, ADSS1, ADSS2, AEBP1, AEBP2, AEN, AFAP1, AFAP1L1, AFAP1L2,
AFF1, AFF2, AFF4, AFG3L1P, AFG3L2, AFMID, AFTPH, AGA, AGAP1, AGAP11, AGAP3, AGBL2, AGBL3, AGBL4, AGBL5, AGFG1, AGFG2, AGGF1, AGK, AGL, AGMAT, AGO1, AGO2, AGO3, AGO4,
AGPAT1, AGPAT2, AGPAT3, AGPAT4, AGPAT4-IT1, AGPAT5, AGPS, AGRN, AGT, AGTPBP1, AGTR1, AGTRAP, AGXT, AGXT2, AHCTF1, AHCY, AHCYL1, AHCYL2, AHDC1, AHI1, AHNAK, AHR, AHSA1, AHSA2P, AHSP,
AICDA, AIDA, AIF1L, AIFM1, AIFM2, AIFM3, AIG1, AIM2, AIMP1, AIMP2, AIP, AIRE, AIRIM, AJM1, AJUBA, AK1, AK2, AK3, AK4, AK5, AK7, AK8, AK9, AKAIN1, AKAP1,
AKAP10, AKAP11, AKAP12, AKAP13, AKAP17A, AKAP19, AKAP4, AKAP5, AKAP6, AKAP7, AKAP8, AKAP8L, AKAP9, AKIP1, AKIRIN1, AKIRIN2, AKNAD1, AKR1A1, AKR1B1, AKR1B10, AKR1B15, AKR1C1, AKR1C2, AKR1C8, AKR1E2,
AKR7A2, AKR7A3, AKR7L, AKT1S1, AKT2, AKT3, AKTIP, ALAD, ALAS1, ALCAM, ALDH16A1, ALDH18A1, ALDH1A1, ALDH1A2, ALDH1A3, ALDH1B1, ALDH1L1, ALDH1L2, ALDH2, ALDH3A1, ALDH3A2, ALDH3B1, ALDH4A1, ALDH5A1, ALDH6A1,
ALDH7A1, ALDH9A1, ALDOA, ALDOC, ALG1, ALG10, ALG10B, ALG11, ALG12, ALG13, ALG14, ALG1L2, ALG2, ALG3, ALG5, ALG6, ALG8, ALG9, ALK, ALKBH1, ALKBH2, ALKBH3, ALKBH4, ALKBH5, ALKBH6,
ALKBH7, ALKBH8, ALLC, ALMS1, ALOX12P2, ALOX15B, ALOX5, ALOX5AP, ALPK1, ALPK2, ALPK3, ALPL, ALS2, ALS2CL, ALX1, ALX4, ALYREF, AMACR, AMD1, AMDHD1, AMDHD2, AMER1, AMER2, AMFR, AMIGO1,
AMIGO2, AMIGO3, AMMECR1L, AMN, AMN1, AMOT, AMOTL1, AMOTL2, AMPD1, AMPD2, AMPD3, AMPH, AMZ1, AMZ2, AMZ2P1, ANAPC1, ANAPC10, ANAPC11, ANAPC13, ANAPC15, ANAPC16, ANAPC2, ANAPC4, ANAPC5, ANAPC7,
ANG, ANGEL1, ANGEL2, ANGPT1, ANGPT2, ANGPTL1, ANGPTL2, ANGPTL4, ANGPTL5, ANK1, ANK2, ANK3, ANKAR, ANKDD1A, ANKEF1, ANKFY1, ANKH, ANKHD1, ANKHD1-EIF4EBP3, ANKIB1, ANKK1, ANKLE1, ANKLE2, ANKMY1, ANKMY2,
ANKRA2, ANKRD11, ANKRD12, ANKRD13A, ANKRD13C, ANKRD13D, ANKRD16, ANKRD17, ANKRD18A, ANKRD18B, ANKRD18DP, ANKRD19P, ANKRD2, ANKRD20A11P, ANKRD20A5P, ANKRD22, ANKRD24, ANKRD26, ANKRD27, ANKRD28, ANKRD29, ANKRD31, ANKRD33, ANKRD33B, ANKRD34B,
ANKRD34C, ANKRD35, ANKRD36, ANKRD36B, ANKRD36BP2, ANKRD37, ANKRD39, ANKRD40, ANKRD42, ANKRD44, ANKRD45, ANKRD46, ANKRD49, ANKRD50, ANKRD52, ANKRD53, ANKRD54, ANKRD55, ANKRD6, ANKRD63, ANKRD65, ANKRD9, ANKS1A, ANKS1B, ANKS3,
ANKS6, ANKZF1, ANO10, ANO2, ANO3, ANO4, ANO5, ANO6, ANO8, ANO9, ANOS1, ANP32A, ANP32B, ANP32E, ANPEP, ANTXR1, ANTXR2, ANXA1, ANXA11, ANXA2, ANXA2P2, ANXA2R, ANXA3, ANXA4, ANXA5,
ANXA6, ANXA7, AOC3, AOPEP, AOX1, AOX2P, AP1AR, AP1B1, AP1G1, AP1G2, AP1M1, AP1S1, AP1S2, AP1S3, AP2A1, AP2A2, AP2B1, AP2M1, AP2S1, AP3B1, AP3B2, AP3D1, AP3M1, AP3M2, AP3S1,
AP3S2, AP4B1, AP4E1, AP4M1, AP4S1, AP5M1, AP5S1, AP5Z1, APAF1, APBA1, APBA3, APBB1, APBB2, APBB3, APC, APCDD1, APCDD1L, APEH, APEX1, APEX2, APH1A, APH1B, API5, APIP, APLF,
APLN, APLNR, APLP1, APLP2, APMAP, APOA1, APOA5, APOB, APOBEC2, APOBEC3B, APOBEC3C, APOBEC3D, APOBEC3F, APOBEC3G, APOBEC3H, APOBR, APOC1, APOC1P1, APOC2, APOC4, APOC4-APOC2, APOD, APOE, APOF, APOL1,
APOL2, APOL6, APOLD1, APOM, APOO, APOOL, APP, APPBP2, APPL1, APPL2, APRT, APTX, AQP1, AQP11, AQP2, AQP3, AQP5, AQP6, AQP7, AQR, AR, ARAF, ARAP1, ARAP2, ARAP3,
ARC, ARCN1, AREG, AREL1, ARF1, ARF3, ARF4, ARF5, ARF6, ARFGAP1, ARFGAP2, ARFGAP3, ARFGEF1, ARFGEF2, ARFGEF3, ARFIP1, ARFIP2, ARFRP1, ARG2, ARGLU1, ARHGAP1, ARHGAP10, ARHGAP11A, ARHGAP11B, ARHGAP12,
ARHGAP17, ARHGAP18, ARHGAP19, ARHGAP19-SLIT1, ARHGAP20, ARHGAP21, ARHGAP22, ARHGAP23, ARHGAP24, ARHGAP26, ARHGAP27, ARHGAP29, ARHGAP31, ARHGAP32, ARHGAP33, ARHGAP4, ARHGAP40, ARHGAP42, ARHGAP44, ARHGAP5, ARHGAP5-AS1, ARHGAP6, ARHGAP9, ARHGDIA, ARHGDIB,
ARHGDIG, ARHGEF1, ARHGEF10, ARHGEF10L, ARHGEF11, ARHGEF12, ARHGEF16, ARHGEF17, ARHGEF18, ARHGEF2, ARHGEF25, ARHGEF26, ARHGEF26-AS1, ARHGEF28, ARHGEF3, ARHGEF37, ARHGEF38, ARHGEF39, ARHGEF40, ARHGEF6, ARHGEF7, ARHGEF9, ARID1B, ARID2, ARID3A,
ARID3B, ARID3C, ARID4A, ARID4B, ARID5A, ARID5B, ARIH1, ARIH2, ARIH2OS, ARK2N, ARL1, ARL10, ARL11, ARL13B, ARL14, ARL14EP, ARL16, ARL2, ARL2-SNX15, ARL2BP, ARL3, ARL4A, ARL4C, ARL4D, ARL5A,
ARL5B, ARL5C, ARL6, ARL6IP1, ARL6IP4, ARL6IP5, ARL6IP6, ARL8A, ARL8B, ARL9, ARMC1, ARMC10, ARMC12, ARMC2, ARMC3, ARMC5, ARMC6, ARMC7, ARMC8, ARMC9, ARMCX1, ARMCX2, ARMCX3, ARMCX4, ARMCX5,
ARMCX5-GPRASP2, ARMCX6, ARMH1, ARMH3, ARMH4, ARNT, ARNT2, ARPC1A, ARPC1B, ARPC2, ARPC3, ARPC4, ARPC4-TTLL3, ARPC5, ARPC5L, ARPIN, ARPIN-AP3S2, ARPP19, ARRB1, ARRB2, ARRDC1, ARRDC1-AS1, ARRDC2, ARRDC3, ARRDC4,
ARSA, ARSB, ARSD, ARSG, ARSI, ARSJ, ARSK, ARSL, ART3, ART4, ART5, ARTN, ARV1, ARVCF, ARX, AS3MT, ASAH1, ASAH2B, ASAP1, ASAP2, ASAP3, ASB1, ASB13, ASB16, ASB16-AS1,
ASB18, ASB2, ASB3, ASB6, ASB7, ASB8, ASB9, ASB9P1, ASCC1, ASCC2, ASCC3, ASCL1, ASCL2, ASCL4, ASF1A, ASF1B, ASGR1, ASH1L, ASH2L, ASIC1, ASIC4, ASL, ASMTL-AS1, ASNS, ASNSD1,
ASPH, ASPHD1, ASPHD2, ASPN, ASPSCR1, ASRGL1, ASS1, ASTE1, ASTN1, ASTN2, ASXL1, ASXL2, ASXL3, ATAD1, ATAD2, ATAD2B, ATAD3A, ATAD3B, ATAD5, ATE1, ATF1, ATF2, ATF3, ATF4, ATF5,
ATF6, ATF6B, ATF7, ATF7IP, ATF7IP2, ATG10, ATG101, ATG12, ATG13, ATG14, ATG16L1, ATG16L2, ATG2A, ATG2B, ATG3, ATG4A, ATG4B, ATG4C, ATG4D, ATG5, ATG7, ATG9A, ATG9B, ATIC, ATL1,
ATL2, ATL3, ATM, ATMIN, ATOH1, ATOH7, ATOX1, ATP10A, ATP11A, ATP11B, ATP11C, ATP12A, ATP13A1, ATP13A2, ATP1A1-AS1, ATP1A2, ATP1A3, ATP1B2, ATP1B3, ATP2A1, ATP2A2, ATP2A3, ATP2B3, ATP2B4, ATP2C1,
ATP5F1A, ATP5F1B, ATP5F1C, ATP5F1D, ATP5F1E, ATP5IF1, ATP5MC1, ATP5MC2, ATP5MC3, ATP5ME, ATP5MF, ATP5MF-PTCD1, ATP5MG, ATP5MJ, ATP5PB, ATP5PD, ATP5PF, ATP5PO, ATP6AP1, ATP6AP2, ATP6V0A1, ATP6V0A2, ATP6V0B, ATP6V0C, ATP6V0CP3,
ATP6V0D1, ATP6V0E1, ATP6V0E2, ATP6V1A, ATP6V1B2, ATP6V1C1, ATP6V1C2, ATP6V1D, ATP6V1E1, ATP6V1E2, ATP6V1F, ATP6V1G1, ATP6V1G2, ATP6V1H, ATP7A, ATP7B, ATP8A1, ATP8A2, ATP8B1, ATP8B2, ATP8B3, ATP8B4, ATP9A, ATP9B, ATPAF1,
ATPAF2, ATR, ATRAID, ATRIP, ATRN, ATRNL1, ATRX, ATXN1, ATXN10, ATXN1L, ATXN2, ATXN2L, ATXN3, ATXN7, ATXN7L1, ATXN7L2, ATXN7L3, ATXN7L3B, AUH, AUNIP, AUP1, AURKA, AURKAIP1, AURKB, AUTS2,
AVEN, AVL9, AVPI1, AVPR1A, AVPR1B, AVPR2, AXDND1, AXIN1, AXIN2, AXL, AZGP1P1, AZI2, AZIN1, AZIN2, B2M, B3GALNT1, B3GALNT2, B3GALT2, B3GALT5, B3GALT5-AS1, B3GALT6, B3GAT2, B3GAT3, B3GLCT, B3GNT1,
B3GNT2, B3GNT3, B3GNT4, B3GNT5, B3GNT7, B3GNT8, B3GNT9, B4GALNT1, B4GALNT2, B4GALNT3, B4GALNT4, B4GALT1, B4GALT2, B4GALT3, B4GALT4, B4GALT5, B4GALT6, B4GALT7, B9D1, B9D2, BAALC, BAALC-AS2, BABAM1, BABAM2, BACC1,
BACE1, BACE2, BACH2, BAD, BAG1, BAG2, BAG3, BAG4, BAG5, BAHD1, BAIAP2, BAIAP2L1, BAIAP3, BAK1, BAMBI, BANF1, BANF2, BANK1, BANP, BAP1, BARHL2, BARX1, BARX2, BASP1, BATF,
BATF2, BATF3, BAX, BAZ1A, BAZ1B, BAZ2A, BAZ2B, BBC3, BBIP1, BBLN, BBOF1, BBS1, BBS10, BBS12, BBS2, BBS4, BBS5, BBS7, BBS9, BBX, BCAM, BCAN, BCAP29, BCAP31, BCAS2,
BCAS3, BCAS4, BCAT1, BCAT2, BCCIP, BCDIN3D, BCKDHA, BCKDHB, BCKDK, BCL10, BCL11A, BCL11B, BCL2, BCL2A1, BCL2L1, BCL2L10, BCL2L11, BCL2L12, BCL2L13, BCL2L2, BCL2L2-PABPN1, BCL3, BCL6, BCL7A, BCL7B,
BCL7C, BCL9, BCL9L, BCLAF1, BCO1, BCO2, BCR, BCRP2, BCRP3, BCS1L, BDH2, BDKRB1, BDKRB2, BDNF, BDNF-AS, BDP1, BEAN1, BECN1, BEGAIN, BEND3, BEND4, BEND5, BEND6, BEND7, BEST1,
BEST3, BEST4, BET1, BET1L, BEX1, BEX2, BEX4, BEX5, BFAR, BFSP1, BGLAP, BGN, BHLHA9, BHLHE22, BHLHE23, BHLHE40, BHLHE41, BHMT, BHMT2, BICC1, BICD1, BICD2, BICDL1, BICDL3P, BID,
BIK, BIN1, BIN3, BIRC2, BIRC3, BIRC5, BIRC6, BIVM, BKGD, BLCAP, BLK, BLM, BLMH, BLOC1S1, BLOC1S1-RDH5, BLOC1S2, BLOC1S3, BLOC1S4, BLOC1S5, BLOC1S5-TXNDC5, BLOC1S6, BLVRA, BLVRB, BLZF1, BMAL2,
BMERB1, BMF, BMI1, BMP1, BMP2, BMP2K, BMP3, BMP4, BMP6, BMP8A, BMP8B, BMPER, BMPR1A, BMPR1B, BMPR2, BMS1, BMS1P4, BNC1, BNC2, BNIP1, BNIP2, BNIP3, BNIP3L, BOC, BOD1,
BOD1L1, BOK, BOK-AS1, BOLA1, BOLA3, BOLA3-DT, BOLL, BOP1, BORA, BORCS6, BORCS7, BORCS7-ASMT, BPGM, BPHL, BPNT1, BPTF, BRAF, BRAP, BRAT1, BRCA1, BRCA2, BRCC3, BRD3, BRD7, BRD8,
BRD9, BRDT, BRF1, BRF2, BRI3, BRI3BP, BRINP1, BRINP2, BRINP3, BRIP1, BRIX1, BRK1, BRME1, BRMS1, BRMS1L, BROX, BRPF1, BRPF3, BRSK1, BRSK2, BRWD1, BRWD1-AS1, BRWD3, BSCL2, BSDC1,
BSG, BSN, BSN-DT, BSND, BSPRY, BST1, BST2, BTAF1, BTBD1, BTBD10, BTBD19, BTBD2, BTBD3, BTBD6, BTBD7, BTBD8, BTBD9, BTC, BTD, BTF3, BTF3L4, BTG1, BTG2, BTG3, BTG4,
BTN1A1, BTN2A1, BTN2A2, BTN2A3P, BTN3A1, BTN3A2, BTN3A3, BTRC, BUB1, BUB1B, BUB3, BUD13, BUD31, BYSL, BZW1, BZW2, C10orf53, C10orf67, C10orf71, C10orf88, C10orf95, C11orf16, C11orf21, C11orf24, C11ORF48,
C11orf52, C11orf58, C11orf65, C11orf68, C11orf71, C11orf86, C11orf87, C11orf91, C11orf96, C12orf42, C12orf43, C12orf56, C12orf57, C12orf60, C12orf71, C14orf119, C14orf132, C14orf39, C14orf93, C15orf40, C15orf61, C16orf46, C16orf82, C16orf86, C16orf95,
C16orf96, C17orf100, C17orf107, C17orf58, C17orf75, C18ORF21, C18orf32, C18orf54, C18orf63, C19orf12, C19orf25, C19orf44, C19orf47, C19orf48P, C19orf53, C19orf73, C1D, C1GALT1, C1GALT1C1, C1orf115, C1orf116, C1orf122, C1orf141, C1orf159, C1orf174,
C1orf198, C1orf21, C1orf216, C1orf220, C1orf35, C1orf50, C1orf52, C1orf53, C1orf54, C1orf56, C1orf74, C1orf94, C1QBP, C1QL1, C1QL2, C1QL3, C1QL4, C1QTNF1, C1QTNF2, C1QTNF4, C1QTNF5, C1QTNF6, C1QTNF8, C1R, C1RL,
C1RL-AS1, C1S, C20orf144, C20orf203, C20orf96, C21orf58, C21orf91, C21orf91-OT1, C22orf15, C22orf23, C22orf31, C22orf39, C22orf46P, C2CD2, C2CD2L, C2CD3, C2CD4A, C2CD4B, C2CD4C, C2CD5, C2orf15, C2orf42, C2orf68, C2orf69, C2orf72,
C2orf76, C2orf78, C2orf81, C3AR1, C3orf38, C3orf52, C3orf62, C3orf70, C3orf80, C4BPB, C4orf33, C4orf36, C4orf46, C4orf51, C5orf15, C5orf22, C5orf24, C5orf34, C5orf46, C5orf52, C5orf63, C6orf118, C6orf120, C6orf132, C6orf141,
C6orf52, C6orf89, C7orf25, C7orf57, C8G, C8orf33, C8orf34, C8orf44, C8orf44-SGK3, C8orf48, C8orf58, C8orf76, C8orf82, C9orf163, C9orf40, C9orf43, C9orf50, C9orf72, C9orf78, C9orf85, CA11, CA12, CA13, CA14, CA2,
CA3, CA5B, CA5BP1, CA6, CA7, CA8, CA9, CAAP1, CAB39, CAB39L, CABCOCO1, CABIN1, CABLES1, CABLES2, CABP1, CABYR, CACFD1, CACHD1, CACNA1A, CACNA1B, CACNA1C, CACNA1D, CACNA1E, CACNA1F, CACNA1G,
CACNA1S, CACNA2D1, CACNA2D2, CACNA2D3, CACNB1, CACNB2, CACNB3, CACNB4, CACNG1, CACNG2, CACNG4, CACNG6, CACTIN, CACTIN-AS1, CACUL1, CACYBP, CAD, CADM1, CADM2, CADM3, CADM4, CADPS, CADPS2, CAGE1, CAHM,
CALB1, CALB2, CALCA, CALCB, CALCOCO1, CALCOCO2, CALCR, CALCRL, CALD1, CALHM2, CALHM3, CALM1, CALM2, CALM3, CALR, CALR3, CALY, CAMK1, CAMK1D, CAMK2B, CAMK2D, CAMK2G, CAMK2N1, CAMK2N2, CAMK4,
CAMKK1, CAMKK2, CAMKMT, CAMKV, CAMLG, CAMSAP1, CAMSAP2, CAMTA1, CAMTA2, CAND1, CAND2, CANT1, CANX, CAP1, CAP2, CAPG, CAPN1, CAPN10, CAPN15, CAPN2, CAPN5, CAPN7, CAPN9, CAPNS1, CAPRIN1,
CAPRIN2, CAPS2, CAPZA1, CAPZA2, CAPZB, CARD10, CARD19, CARD6, CARD8, CARD9, CARF, CARHSP1, CARINH, CARM1, CARNMT1, CARNS1, CARS1, CARS2, CASC15, CASC2, CASC3, CASD1, CASK, CASKIN1, CASKIN2,
CASP10, CASP2, CASP3, CASP4, CASP6, CASP7, CASP8, CASP8AP2, CASP9, CASQ1, CASR, CAST, CASZ1, CAT, CATIP, CATSPER2P1, CATSPERD, CATSPERE, CATSPERG, CATSPERT, CAV1, CAV2, CAV3, CBFA2T2, CBFA2T3,
CBFB, CBL, CBLB, CBLL1, CBLN1, CBLN2, CBLN3, CBR1, CBR3, CBR4, CBS, CBX1, CBX2, CBX3, CBX3P2, CBX4, CBX5, CBX6, CBX7, CBX8, CBY1, CC2D1A, CC2D1B, CC2D2A, CC2D2B,
CCAR1, CCAR2, CCBE1, CCDC102A, CCDC102B, CCDC106, CCDC107, CCDC110, CCDC112, CCDC117, CCDC12, CCDC121, CCDC122, CCDC124, CCDC126, CCDC127, CCDC13, CCDC134, CCDC136, CCDC137, CCDC138, CCDC14, CCDC140, CCDC141, CCDC142,
CCDC144BP, CCDC144CP, CCDC146, CCDC148, CCDC149, CCDC15, CCDC150, CCDC152, CCDC157, CCDC159, CCDC160, CCDC163, CCDC166, CCDC167, CCDC169, CCDC169-SOHLH2, CCDC170, CCDC171, CCDC174, CCDC175, CCDC177, CCDC178, CCDC18, CCDC180, CCDC181,
CCDC184, CCDC185, CCDC186, CCDC22, CCDC24, CCDC25, CCDC28A, CCDC28B, CCDC3, CCDC32, CCDC34, CCDC38, CCDC39, CCDC40, CCDC42, CCDC43, CCDC47, CCDC50, CCDC51, CCDC57, CCDC59, CCDC6, CCDC61, CCDC62, CCDC63,
CCDC66, CCDC68, CCDC69, CCDC7, CCDC71, CCDC71L, CCDC73, CCDC74A, CCDC74B, CCDC77, CCDC78, CCDC8, CCDC80, CCDC81, CCDC82, CCDC83, CCDC85A, CCDC85B, CCDC85C, CCDC86, CCDC87, CCDC88A, CCDC88C, CCDC89, CCDC9,
CCDC90B, CCDC92, CCDC93, CCDC97, CCDC9B, CCK, CCKBR, CCL2, CCL24, CCL26, CCM2, CCNA1, CCNA2, CCNB1, CCNB1IP1, CCNB2, CCNC, CCND1, CCND2, CCND3, CCNDBP1, CCNE1, CCNE2, CCNF, CCNG1,
CCNG2, CCNH, CCNI, CCNI2, CCNJ, CCNJL, CCNK, CCNL1, CCNL2, CCNO, CCNT1, CCNT2, CCNYL1, CCP110, CCPG1, CCR1, CCR10, CCR5, CCS, CCSAP, CCSER1, CCSER2, CCT2, CCT3, CCT4,
CCT5, CCT6A, CCT6A2P, CCT6A3P, CCT6B, CCT7, CCT8, CCZ1, CCZ1B, CD109, CD14, CD151, CD160, CD164, CD180, CD1D, CD200, CD24, CD248, CD274, CD276, CD2AP, CD2BP2, CD300LG, CD302,
CD320, CD34, CD38, CD4, CD40, CD44, CD46, CD47, CD52, CD55, CD58, CD59, CD63, CD70, CD72, CD74, CD79B, CD80, CD81, CD82, CD83, CD8A, CD9, CD93, CD96,
CD99L2, CD99P1, CDA, CDADC1, CDAN1, CDC123, CDC14A, CDC14B, CDIN1, CDRT15P3, CENATAC, CENPS, CENPS-CORT, CEP15, CFAP100, CFAP119, CFAP157, CFAP161, CFAP184, CFAP206, CFAP20DC, CFAP210, CFAP263, CFAP276, CFAP298,
CFAP300, CFAP410, CFAP418, CFAP65, CFAP68, CFAP73, CFAP77, CFAP90, CFAP95, CFAP97D1, CHCT1, CHLSN, CIMAP2, CIMIP1, CIMIP2C, CIMIP5, CIMIP6, CIROZ, CLBA1, CLMB, COA8, COQ8A, COQ8B, COXFA4L3, CPLANE1,
CRMA, CRYBG1, CSTPP1, CYBC1, CYREN, CZIB, DCPH1, DEMA1, DEPP1, DEUP1, DGLUCY, DIPK2A, DMAC2, DMAC2L, DNAAF19, DNAAF8, DNAAF9, DNAI7, DOCK8-AS1, DORIP1, DRC12, DRC2, ECRG4, EMSY, EPCIP,
EPCIP-AS1, EPOP, ERG28, FAAP100, FAAP20, FAAP24, FAM120A2P, FAM174C, FAM241A, FAM241B, FERRY3, FIMP1, FIRRM, FMC1, FNDC11, FSAF1, FYB2, GATD3, GET3, GOLM2, GON7, GPAT3, GPAT4, GPRASP3, GRK2,
GRK3, HAPSTR1, HDIP1, HIKESHI, HOATZ, HPF1, HROB, IFTAP, IHO1, ILRUN, INAVA, INSYN1, INTS13, INTS15, JHY, KICS2, KNL1, KYAT1, KYAT3, LIAT1, LINC01621, LINC02693, LINC02694, LINC02817, LINC02870,
LINC02872, LINC02875, LINC02897, LINC02902, LINC02908, LINC02909, LINC02913, LINC03042, LINC03122, LMTK1, LTAP1, LY6S-AS1, MACIR, MAIP1, MAPDA, MCUB, MEIOC, METTL26, MICOS13, MIR1915HG, MIR646HG, MISO1, MIX23, MOSMO, MRNIP,
MTNAP1, MTRES1, MTRFR, MYG1, NAXD, NAXE, NCBP3, NDUFAF8, NICOL1, NKAPD1, NOCT, NOPCHAP1, ODAD1, ODAD2, ODAD3, ODAPH, ODR4, PAK6-AS1, PALM2AKAP2, PAXX, PCARE, PCOTH, PEAK3, PEX39, PGCKA1,
PGGHG, PHAF1, PIERCE1, PKD1L1-AS1, POLR1G, POPDC1, POPDC1-AS1, PRMT2IP, PRXL2C, PVALEF, QNG1, QTGAL, RAB5IF, RBIS, REX1BD, RHEX, RIMOC1, RIOX1, RLIG1, RMC1, RMP64, RNF32-DT, RPP38-DT, RTL10, RTRAF,
RUSF1, S1PR3, SAMTOR, SELENOH, SGF29, SHFL, SHLD1, SHOC1, SLF1, SLIRP-OT1, SMIM29, SNHG28, SNHG32, SPACA9, SPACDR, SPINDOC, SPMAP1, SPMIP3, SPMIP4, SPOUT1, SPRING1, STMP1, STPG3, STUM, SVBP,
TCIM, TEDC1, TEDC2, TEX55, TIMM29, TLE5, TMEM132E-DT, TMEM250, TMEM266, TMEM267, TMEM268, TMEM273, TOP6BL, TRAPPC14, TRIR, TRMO, TSLIG2, TSPOAP1, TWNK, UQCC4, UQCC6, VMA22, VPS35L, VPS50, VSIR,
VXN, WASHC3, WDCP, YJU2, YJU2B, YWHAH-AS1, ZFTA, ZNF22-AS1, ZNG1B, ZNG1C, ZNG1E
